# ciliary neurotrophic factor receptor activity (GO:0004897)

Organism: Rattus norvegicus
Source: miEAA, GO Annotations indirect mature

microRNAs (1):
- rno-miR-17-5p
